Organism: Homo sapiens
Source: Harmonizome dataset DisGeNET Gene-Disease Associations
Set type: disease
Association: gene-disease associations curated from genetic association studies
Measurement: genetic association by data aggregation from genome-wide association and other genetic association studies

Genes (29):
- ADAMTS13 (ADAM metallopeptidase with thrombospondin type 1 motif 13)
- C1QA (complement C1q A chain)
- C1R (complement C1r)
- C3 (complement C3)
- CD46 (CD46 molecule)
- CFB (complement factor B)
- CFH (complement factor H)
- CFHR1 (complement factor H related 1)
- CFHR3 (complement factor H related 3)
- CFI (complement factor I)
- COL4A1 (collagen type IV alpha 1 chain)
- EIF2AK1 (eukaryotic translation initiation factor 2 alpha kinase 1)
- EPO (erythropoietin)
- G6PD (glucose-6-phosphate dehydrogenase)
- GCLC (glutamate-cysteine ligase catalytic subunit)
- GPI (glucose-6-phosphate isomerase)
- GSR (glutathione-disulfide reductase)
- HMOX1 (heme oxygenase 1)
- HP (haptoglobin)
- IFNA2 (interferon alpha 2)
- IRAK1 (interleukin 1 receptor associated kinase 1)
- ITPA (inosine triphosphatase)
- SLC25A10 (solute carrier family 25 member 10)
- SLC4A1 (solute carrier family 4 member 1 (Diego blood group))
- SPP1 (secreted phosphoprotein 1)
- SPTB (spectrin beta, erythrocytic)
- STAT4 (signal transducer and activator of transcription 4)
- THBD (thrombomodulin)
- TPI1 (triosephosphate isomerase 1)

Gene list: Microangiopathic Hemolytic Anemia
Link: https://www.disgenet.org/browser/0/1/0/C0221021
